Amelogenesis Imperfecta
Homo sapiens, Enrichr library GeDiPNet 2023

Set type: genes associated with a disease
Resource: http://gedipnet.bicnirrh.res.in/

Genes (33):
RELT, LAMC2, STIM1, LTBP3, TUFT1, ENAM, FAM20A, COL17A1, SLC10A7, KLK4, DLX3, ACP4, ROGDI, ITGB6, MMP20, ODAPH, ITGB4, SACK1H, LAMB3, SLC13A5, KCNJ1, AMBN, AMELX, WDR72, ORAI1,
TMEM165, PEX26, DNAJC21, SLC24A4, CNNM4, AMTN, PEX1, LAMA3
